regulation of mitotic cell cycle spindle assembly checkpoint
Bos taurus, Gene Ontology annotations

Any process that modulates the rate, frequency, or extent of the mitotic cell cycle spindle assembly checkpoint, a cell cycle checkpoint that delays the metaphase/anaphase transition of a mitotic nuclear division until the spindle is correctly assembled and chromosomes are attached to the spindle.

Identifier: GO:0090266
Parent terms: is a regulation of mitotic nuclear division; is a regulation of mitotic sister chromatid separation; is a regulation of mitotic metaphase/anaphase transition; is a regulation of mitotic sister chromatid segregation; is a regulation of mitotic spindle checkpoint
Regulates: regulates mitotic spindle assembly checkpoint signaling
Child terms with annotated genes: positive regulation of mitotic cell cycle spindle assembly checkpoint (6); negative regulation of mitotic spindle assembly checkpoint signaling (2)
Aspect: biological process
Evidence codes: IBA biological aspect of ancestor; IEA electronic annotation; ISS sequence or structural similarity

Genes annotated directly (3):
- ANAPC15 (anaphase promoting complex subunit 15): involved in, IEA; ISS; IBA
- LCMT1 (leucine carboxyl methyltransferase 1): involved in, IBA
- PRP4K (pre-mRNA processing factor kinase PRP4K): involved in, ISS

Further genes annotated to more specific terms (8):
- SKA3 (spindle and kinetochore associated complex subunit 3)
- DYNC1LI1 (dynein cytoplasmic 1 light intermediate chain 1)
- SKA1 (spindle and kinetochore associated complex subunit 1)
- XRCC3 (X-ray repair cross complementing 3)
- GEN1 (GEN1 Holliday junction 5' flap endonuclease)
- MAD1L1 (mitotic arrest deficient 1 like 1)
- TPR (translocated promoter region, nuclear basket protein)
- NDC80 (NDC80 kinetochore complex component)
